# nucleotide-sugar biosynthetic process

Organism: Sus scrofa
Source: Gene Ontology annotations
Aspect: biological process
Evidence codes: IEA electronic annotation

The chemical reactions and pathways resulting in the formation of nucleotide-sugars, any nucleotide-carbohydrate in which the distal phosphoric residue of a nucleoside 5'-diphosphate is in glycosidic linkage with a monosaccharide or monosaccharide derivative.

Genes annotated directly (1):
- GFUS (GDP-L-fucose synthase): involved in, IEA

Further genes annotated to more specific terms (25):
UAP1L1 NAGK FCSK GNPDA1 GNPNAT1 UGDH GMDS NANS PMM1 PMM2 GMPPB SLC35C1 MPI GFPT2 UXS1 GNE CMAS PGM3 UAP1 NANP GNPDA2 GFPT1 GMPPA FPGT A0A287AHT6

Identifier: GO:0009226
Synonyms: nucleotide-sugar anabolism; nucleotide-sugar biosynthesis; nucleotide-sugar formation; nucleotide-sugar synthesis
Parent terms: is a nucleotide-sugar metabolic process; is a carbohydrate derivative biosynthetic process; is a nucleoside phosphate biosynthetic process
Child terms with annotated genes: UDP-N-acetylglucosamine biosynthetic process (9); CMP-N-acetylneuraminate biosynthetic process (4); UDP-glucuronate biosynthetic process (1); GDP-mannose biosynthetic process (6); UDP-D-xylose biosynthetic process (1); GDP-L-fucose biosynthetic process (5)
